# Hypothalamic dysfunction

Organism: Homo sapiens
Source: Enrichr library Rare Diseases AutoRIF Gene Lists
Set type: genes associated with a disease
Resource: https://amp.pharm.mssm.edu/geneshot/

Genes (101):
ACE, AGRP, AHR, AIP, AMH, ANG, ARC, AVP, BAX, BBS1, BBS10, BBS2, BBS4, BCR, BDNF, BRAF, CASP3, CD34, CD4, CDKN1B, CORT, CRH, CRP, CTNNB1, CYP19A1,
DBP, DRD2, DST, EGFR, F2, FAU, FKBP5, FOS, FST, GAN, GFAP, GH1, GHR, GHRH, GHRHR, GLI2, GNAS, GPR101, HBA1, HESX1, HP, IGF1, IGF1R, IGFBP3, IGHD,
IL10, IL6, JAK2, KISS1, KY, LHX3, LHX4, MARCO, MC4R, MEN1, MGMT, MKI67, MPG, MTOR, NKX2-1, NPY, NR3C1, NSF, NTS, POLE, POMC, POU1F1, PPID, PRKAR1A, PRKN,
PRL, PROP1, PTEN, REN, RHO, SHBG, SHH, SIRT1, SOX2, SOX3, SRI, SRL, SST, SSTR1, SSTR2, SSTR5, STAR, STAT3, TG, TLE5, TNF, TP53, TRH, USP8, VEGFA,
VIP
